# Asthma

Organism: Homo sapiens
Source: Enrichr library PhenGenI Association 2021
Set type: genes mapped to variants associated with a trait
Resource: https://www.ncbi.nlm.nih.gov/gap/phegeni

Genes (818):
EPS15P1, CRCT1, CDK2, IRX3, NAV1, NRDE2, SPRING1, RPS15AP30, BEST1, UNC13C, RPL26P21, MIR548AG1, ADCY9, GRB10, HSP90AB2P, CES5AP1, CCDC33, HLA-DPB1, SARDH, PTGES, RANP6, MIR1273C, PTHLH, AP2A2, SYNPO2,
TBCD, ABI3BP, SYNPR, SNORD56B, GRM3, PPP1R3B, SALL3, FAM220A, MIR4431, LOC284241, NIN, RNA5SP234, ADCY8, NSMCE3, KIF3A, SMIM31, SLC8A1-AS1, MAGI1, BRD2, MESTP4, RD3, MIR147A, MOB3B, DOCK10, GALNT17,
MAP10, APOOP5, OPRK1, ME2P1, SNORD3P3, PTPRD, RPL24P7, SMIM21, CHCHD2P9, GAPDHP68, LRFN5, MPPED2, GIGYF2, RNA5SP299, MRO, LOC101928940, ACMSD, AIPL1, FGFR3P4, MPP7, SALL4P5, LINC01933, ANP32CP, C6orf118, RPS15P8,
CWC22, RPL32P28, SUMF1, GRM4, SAMD5, SLC9A9, DARS1, ZNF616, QRSL1P2, GAS1, MIR4642, THBS4, LSM3P4, ASNS, TMEM97P2, CTNNA3, EPHA7, RPL21P42, SLC8A1, CRNDE, RPL7AP13, NXPH1, GAPDHP72, ATP6V1E1P2, QKI,
JMJD1C, CSMD3, KRT18P16, LYRM9, LINC02209, TMEM26, AKAP6, KIF16B, SLC16A7, GTF3AP1, AP5B1, PARVB, SLC25A21, ZNF71, VN1R57P, RPS10P30, DOCK11P1, TIAM2, LINC00276, FSTL4, CHRNA9, PTCHD3, CCDC167, RPL5P7, VN1R18P,
GARIN3P1, SLC25A38P1, CCNT2-AS1, OR4K13, MLLT3, PYHIN1, E2F7, CYCSP3, RNA5SP279, LOC101929384, ST13P6, RAPGEF6, MCPH1, RNF32-DT, NTF3, THBS2, D2HGDH, ZPBP2, STARD4-AS1, DPH1, RPL30P3, LINC01242, TNKS, COPS8, ASAP1-IT1,
CRISP1, CACUL1, RAB18, SLC25A46, LOC101928989, TNS1, OPRM1, TNIP1, HLA-DQA2, LINC01091, SMARCE1P4, MIR6078, LINC01168, MIR670HG, LOC101929172, POLI, DUSP10, UTS2, PDZRN4, FSIP1, PA2G4P5, RPL35P3, JAZF1-AS1, AJAP1, MYLIP,
LTBR, RNA5SP75, RNA5SP173, KRT18P9, LOC101928947, HLA-DRB9, CTAGE16P, HMGN1P19, ISCA1P2, EDIL3, LINC00709, NCKAP5, EYA2, BTNL2, HAS2-AS1, MIR4268, USP10, MAPK4, FAM32EP, PGBD3P3, DNAJA1P1, RPL10AP3, LINC01425, TUBGCP3, CDCA7,
EI24P5, SPRY2, RPS18P10, HLA-B, MAP3K7, RPL17P25, BNC2, TMEM161B, MROH7-TTC4, BTF3P14, EFHD1, LOC642484, PRTFDC1, OTOG, TNFSF4, LINC00528, LRP1B, CCR12P, PLSCR5, PSMD4P1, LINC00290, SMARCA2, MIR378D1, RPS20P12, MRPL35P2,
MTND2P11, MAPK10, RNU7-17P, MAB21L3, ZMYND8, GLRX3P1, AP3B1, STAT6, LINC00299, SHH, FMNL2, MTHFD2P5, DNAH14, SLC6A15, DPY19L1P1, KCNA5, GSDMA, OLIG3, LINC00693, IKZF4, XKR6, MAIP1, LCE5A, TMEM132D, ADORA1,
GABBR2, SLC29A3, ADGRB3, WDR72, PIP5K1B, PLEKHF2, LRRC32, LINC00395, KRT81, LINC01231, RNA5SP337, JAKMIP1, MIR5000, FIGN, IL33, WDR36, KLF13, TCL6, NME1P1, ZBTB16, GLT1D1, RAD18, FURIN, GREB1, LINC02906,
CDH13, SCG3, TM9SF2, CPS1-IT1, PTPRT, HERC2, TSBP1, ZFPM1, RPS3AP17, LINC00587, MTUS2, AGTPBP1, RPS20P25, QTMAN, RPL17P45, MIR2467, LOC102723313, LINC00462, IL33R, TAFA2, RORB, RPS3AP21, ABCD1P2, RPL18P7, TYRP1,
LIAT1, ATP11AUN, NPAS3, DCDC1, KLHL5, SUSD6, LRRC4C, SNAP25, ALDH7A1, ELP3, BMPER, PLEKHG4B, ID4, MTND5P17, TSLP, SYT9, PABPC1P10, ZNF875, XPR1, IPCEF1, PINX1, MGAT5, FIBIN, NR3C1, RPL4P5,
IGSF11, TLN1, BAX, RNF212, GRAMD2B, NEDD4L, DPT, CPNE4, GSDMB, VAV3, SLC5A12, LINC01014, TMEM131L, MIR211, ENTPD6, HABP2, SMAD3, TRH-GTG1-9, SPATS2L, CIBAR1-DT, HIGD1AP6, ADAMTS4, CRB1, RRAGAP1, KIAA0825,
DBX1, RPL32P20, TMEM232, NAV2-AS4, IL2RA, SPP2, YTHDF2P1, MMP13, H2BC26, EMSY, SLCO1A2, ZNF383, LUC7L2, PARVA, RNA5SP156, DCLK1, PTPN3, ACO1, FER, IRF1, ADGRA1, ASXL3, TRPM8, IL18R1, RBM17,
CMYA5, PSAP, GAB1, THUMPD2, KRT223P, IFNGR1, SRIP1, MIR3125, RPL12P11, TWIST1, RPL7L1P4, TAS2R1, BLM, OR6M1, LINC00424, ARPC3P5, CCDC59, HSD3BP1, CDHR3, TLR1, RPS15AP27, CDH17, SLC22A5, LRP1, PEX14,
RAB39A, PARD3B, PDE4D, USP38, RNA5SP189, PIK3CD, RPS17P2, ARPP21, CDRT15P1, ERBB4, LBH, FGF20, ARHGAP15, RPS27AP7, TRPA1, ZNF703, ADAR, CHRNA2, ANO5, SEMA6D, FGFR1OP2P1, OR6X1, LINC00589, COL12A1, DEFB133,
DOCK2, OR10J7P, ADAMTSL1, PRORP, RPL21P96, KRT25, TXNP3, ZBTB18, MSRB2, MIR30D, CICP9, BRI3P2, ALLC, CRBN, HLA-DRA, HMGB1P29, SLC6A12, ZBTB10, RNU7-34P, HTATIP2, RPL21P17, PIKFYVE, LAMA1, RNU5E-7P, NDUFA5P6,
SSXP10, GOT2P4, INSYN2B, ZFAT, LINC02914, KCND3-IT1, TMCO4, RPS6P13, TENM3, FAM169BP, RNA5SP220, MTND2P7, LHPP, TBXT, MAVS, HS3ST4, DRD3, SMOC2, RPL13AP5, TRE-TTC2-1, CRNN, CETP, PCDH7, RBBP4P6, MICAL2,
ELK3, GSTA4, NPY, ATRN, PBX2, RPL21P61, TENT5A, PPP1R2P8, FOLR3P1, FERD3L, SASH1, FBLN5, SHISA9, GNPATP, ZNF665, COL6A3, CGN, NREP, LINC00900, HLA-DQA1, SOCS5P5, ATXN8OS, ITGA8, OXTR, LINC00702,
CNTN4, ETV6, CLEC16A, MTCL1P1, CASC15, SLC7A2, RPL35AP15, TMSB4XP2, ZBED5-AS1, HLA-DPA1, MCM9, PYGB, RNA5SP228, GRIN2B, RPL7AP50, EMX2, CYYR1, IL13, LCE3E, GATA6-AS1, CDCA4P1, CCR6, SDK2, AGFG1, CAVIN3,
ZNF423, PCAT5, MRPS36P3, CARINH, ATP1A1, TXNL1, CCDC91, AKR1B1P1, RANBP6, MRPL11P3, CYTH3, SEC31A, BDP1P, CRISPLD2, KRT86, ASAP2, FBXL7-AS1, IKZF3, ACTG1P14, MRPL11P2, PTMAP8, LINC01029, PKP1, GAPDHP57, RNU7-51P,
RPS3AP24, IGSF3, GPR12, TRPS1, TXNL1P1, PRDM1, LINC01298, SOCS5P1, ANKRD46, EFHC1, ARL2BPP7, ZNF614, SIM2, OVOL1, OAS2, TRIP11, SMNP, PSMC1P11, VCAN, IL2RB, GAPDHP58, NOL4, SEMA3E, CUL3, UQCRFS1P3,
ZNF516, PRICKLE2, ADAM20P3, SLC30A8, LINC01134, ANXA1, RPL7AP28, RIPOR2, LOC101929484, CCDC140, SMPD1, PRKG1, FBXO8, TAC1, CACNG3, HPSE2, DYNC2H1, RPL23AP28, RHOH, ECI2, MRPL49P2, MSRA, ARHGAP24, SGCG, LOC644919,
HCG23, RAB11FIP2, RAD50, CXCR4, RYR1, ADCY2, MTCO3P1, MIR8062, KRT8P18, NOS2, MIR924HG, SCNN1A, RAB9BP1, METTL25, HNRNPA1P31, MIR8081, TLE4, SLC30A1, FTCDNL1, NR1D1, PLCH1-AS1, RPL39P30, RNA5SP198, LINC00626, NDST3,
RAB4A, TNFRSF9, TNNI1, RBMX2P4, COMMD10, AIMP1P2, GPR31, HLA-DQB1, LINC01550, UBA52P9, RPL28P3, PHLDA3, PDS5B, HSPA9P1, LINC02909, SPMIP3, KCNN3, PITPNC1, GPR37L1, IL6R, LMBRD1, POLR2M, RPL5P20, LOC101929231, KRT7,
ATP5PBP6, SLC6A11, EPHA4, TUT7, GNG5P5, SNRPEP8, DGKH, PAX3, LOC401040, CCDC178, RPL32P23, PRSS35, PRPS1P1, EFCAB12, RPL21P44, TJP1, ERCC4, ELF3, CD247, BACH2, HMGB1P22, SRSF10P2, PRKCE, NLK, HNF4G,
LINC00939, ADAMTS9, MBL2, MKLN1, ETS1, SUPT3H, UBBP5, RPL9P19, GABRB3, GRID1, KC6, PTTG1P1, LINC00330, CHI3L1, MIR4643, LNX1-AS2, ZFP42, CSMD1, ZNF80, CLSTN2, CHIT1, COL22A1, INSR, SNRPB2, FBXO33,
TMTC2, CLSTN1, GUSBP1, RPL21P71, PHB1P7, CDK7P1, RAP1GAP2, FZD10-AS1, OR10J3, JKAMPP1, MROH7, RPH3AL, RPL5P22, NOTCH4, CAAP1, ACKR3, FOLR1P1, COX7A2, IL36R, RNA5SP30, TMCO5A, CYSLTR2, MIR548H3, GALNT18, FBXL7,
ZNF462, B4GALT1, LINC00708, ATPSCKMT, RPL10P11, MIR607, PGAM5P1, G2E3, ZNF841, RARRES1, ATG3, HLA-DOA, GLRX5, RPLP0P7, MIA2, CACNA2D1, SIPA1L2, SCHLAP1, GLIS3, HMGN1P22, FOXL1, MMS22L, NFASC, MKX, NFATC1,
THPO, GLI2, GOT2P2, LOC101929064, C1QTNF3, CREB5, NAV3, HTR2A-AS1, RPL31P43, RPS26P24, LINC02877, LINC01387, RPL23AP56, GFRA2, SQOR, NDFIP1, LPP, RPS27P10, RPL15P15, RPS5P5, NACAP9, IFT122, CSRP2, ZNF585B, NRXN1,
DDX1, IL5, CRIM1, CDK5RAP2, TLE1, ZBTB38, GAPDHP56, ARRDC4, RPL23AP54, DKK3, EQTN, TMEM62, TRI-AAT11-1, MIR4471, FAM13C, LINC00635, ZBTB39, DPP6, SKA1, RPLP0P11, MIR2113, DMXL2, MIR124-1, SPACA7, RPL6P25,
NRG3, RAD51B, LMO3, LINC01043, RNA5SP271, SH3PXD2A, KRT8P37, RORA, ADAMTS1, KLKP1, ALDH1A2, LINC00929, RAI14, KIRREL3-AS3, CTBP2P6, PMEL, NAV2, ASB3
